# cell communication (GO:0007154)

Organism: Rattus norvegicus
Source: miEAA, GO Annotations indirect mature

microRNAs (1):
- rno-miR-1-3p
